# GOBP_REGULATION_OF_SKELETAL_MUSCLE_ACETYLCHOLINE_GATED_CHANNEL_CLUSTERING

Organism: Mus musculus
Source: MSigDB 2026.2.Mm, GO biological process

regulation of skeletal muscle acetylcholine-gated channel clustering

Members (13):
- Agrn (agrin)
- Crkl (Crk like proto-oncogene, adaptor protein)
- Dag1 (dystroglycan 1)
- Fzd9 (frizzled class receptor 9)
- Lama1 (laminin, alpha 1)
- Lamb1 (laminin B1)
- Lamc1 (laminin, gamma 1)
- Lrp4 (low density lipoprotein receptor-related protein 4)
- Mesd (mesoderm development LRP chaperone)
- Musk (muscle, skeletal, receptor tyrosine kinase)
- Ptn (pleiotrophin)
- Sorbs1 (sorbin and SH3 domain containing 1)
- Sorbs2 (sorbin and SH3 domain containing 2)

Exact source: GO:1904393
